Organism: Homo sapiens
Source: Harmonizome

CDC20, INCENP, XIAP (PMC2821201__F6; A diagrammatic model to summarize the role and subcellular localization of survivin and its splice variants in the regulation of apoptosis and control of mitosis in cancer cells (Pathway Figure Optical Character Recognition, ))
CD14, LBP, TRAF6 (PMC2754156__F4; LPS signal transduction via the MyD88-independent pathway (Pathway Figure Optical Character Recognition, ))
AKT1, AKT2, KRI1, PDK1, SGK1 (PMC2974067__F1; Signaling pathways that regulate longevity in C (Pathway Figure Optical Character Recognition, ))
CP, MADD, RPS24 (PMC3110886__F4; Functional analyses of differentially expressed predicted targets of significantly altered microRNAs (Pathway Figure Optical Character Recognition, ))
EDARADD, TAB2, TRAF6 (PMC2890581__F7; Inflammatory Mediator TAK1 Regulates Hair Follicle Morphogenesis and Anagen Induction Shown by Using Keratinocyte-Specific TAK1-Deficient Mice (Pathway Figure Optical Character Recognition, ))
AR, BAD, BAX, EGFR, IGF1, IGF1R (PMC2685917__F9; Cooperation of amphiregulin and insulin-like growth factor-1 inhibits Bax- and Bad-mediated apoptosis via a protein kinase C-dependent pathway in non-small cell lung cancer cells (Pathway Figure Optical Character Recognition, ))
AANAT, ASMT, NTRK2 (PMC3177871__F1; The metabolic pathway converting serotonin to melatonin involves the enzymes AANAT and ASMT (previously known as HIOMT) (Pathway Figure Optical Character Recognition, ))
BAD, EGF, MOS, SRC (PMC3158334__F1; Possible mechanisms of opioid receptor mediated influence of morphine on tumor growth (Pathway Figure Optical Character Recognition, ))
CDK1, RAD51, SIX5 (PMC2829061__F7; Cdk1 Targets Srs2 to Complete Synthesis-Dependent Strand Annealing and to Promote Recombinational Repair (Pathway Figure Optical Character Recognition, ))
CAT, DCC, MCU (PMC2866836__F1; Mitochondrial Ca2+ channels/transporters and role in mitochondrial function (Pathway Figure Optical Character Recognition, ))
AMPH, BDNF, BRAF, RAF1 (PMC3143721__F5; Putative crosstalk between D1and TrkB receptors in striatal direct pathway neurons controlling PPD mRNA expression (Pathway Figure Optical Character Recognition, ))
ADO, LCMT2, TYW1, TYW3 (PMC2938197__F1; Predicted hydroxy/hydroperoxy wybutosine biosynthesis pathway and domain architecture of key enzymes involved in its synthesis (Pathway Figure Optical Character Recognition, ))
CASP8, EGF, TNF (PMC2663056__F3; Fuzzy Logic Analysis of Kinase Pathway Crosstalk in TNF/EGF/Insulin-Induced Signaling. (Pathway Figure Optical Character Recognition, ))
FADD, TRADD, TRAF2 (PMC1774725__F1; Tumour necrosis factor related apoptosis inducing ligand (TRAIL) receptor signalling (Pathway Figure Optical Character Recognition, ))
APC, ORAI1, STIM1, TG, TRPM7 (PMC3133616__F4; Functional network of ion channels in T lymphocytes (Pathway Figure Optical Character Recognition, ))
BMP4, BMPR1A, SI, SIX2, SOX9 (PMC2792912__F6; Model of Six2 function during mouse pyloric sphincter development (Pathway Figure Optical Character Recognition, ))
IGF1, NGF, TRPV1 (PMC2430694__F2; Inflammatory Pain: The Cellular Basis of Heat Hyperalgesia. (Pathway Figure Optical Character Recognition, ))
KEAP1, MAF, PGAM5 (PMC2617762__F6; Impaired Nuclear Nrf2 Translocation Undermines the Oxidative Stress Response in Friedreich Ataxia (Pathway Figure Optical Character Recognition, ))
BID, ENDOG, FADD (PMC2838317__F8; Differences between TRAIL- and AD5-10-induced signaling pathways (Pathway Figure Optical Character Recognition, ))
CYP3A4, CYP7A1, SULT2A1 (PMC1847591__F1; Drugs that regulate hepatic bile acid and other organic solute uptake, synthesis, detoxification and secretion (Pathway Figure Optical Character Recognition, ))
CD14, IRF6, IRF7, TBK1 (PMC2956608__F1; Inhibition of the type I interferon (IFN) pathway of Kaposi's sarcoma-associated herpesvirus (KSHV) (Pathway Figure Optical Character Recognition, ))
EGFR, GAL, GALT, MGAT1, MGAT2, MGAT5 (PMC3065826__F1; Metabolism, Cell Surface Organization, and Disease. (Pathway Figure Optical Character Recognition, ))
ATR, ATRIP, TIMELESS, TIPIN, TOPBP1 (PMC1899931__F8; Theoretical model depicting potential interactions in the intra-S checkpoint signaling pathway (Pathway Figure Optical Character Recognition, ))
CS, PC, POR (PMC2233667__F6; Computational and Experimental Analysis of Redundancy in the Central Metabolism of Geobacter sulfurreducens (Pathway Figure Optical Character Recognition, ))
C3, FAS, PC (PMC1949901__F1; Current understanding of the pathways of fatty acid synthesis which are known to occur within the Brassicaceae (Pathway Figure Optical Character Recognition, ))
ATM, ATR, BAX, TF (PMC2773833__F3; Drivers of senescence and therapeutic opportunities in WS and HGPs (Pathway Figure Optical Character Recognition, ))
APC, MTOR, PTEN, TSC1, TSC2 (PMC2786808__F8; Pivotal role for glycogen synthase kinase-3 in hematopoietic stem cell homeostasis in mice (Pathway Figure Optical Character Recognition, ))
ATM, ATR, BRCA1, MDC1 (PMC2940983__F1; Histone GH2AX and Poly(ADP ribose) as Clinical Pharmacodynamic Biomarkers (Pathway Figure Optical Character Recognition, ))
CXCL1, CXCL12, TLR4 (PMC2970711__F7; Scheme of cross-talk interactions between TIM-3, Gal-9 and TLR4 signaling networks (Pathway Figure Optical Character Recognition, ))
ADAM10, APOE, SORL1 (PMC2666388__F1; DHA, NPD1, and BAPP-derived AB peptide signaling circuits in homeostatic aging and in AD (Pathway Figure Optical Character Recognition, ))

Collection: PFOCR Pathway Figure Associations 2023
